ETV3L (ETS variant transcription factor 3 like)
Homo sapiens, ChEA3 tissue library, fibroblast

Content: genes co-expressed with the factor in samples of this tissue

Co-expressed genes (300):
CARTPT, OR4Q1P, RP11-380D15.2, FAM187B2P, NIP7P1, ZNF646P1, OR10G6, OR13A1, OR2G6, HDGFL1, PABPC1P8, SLC2A7, OPN1MW3, C16orf78, MARK2P13, RP11-501H19.2, SCGN, OR1M1, PNPT1P2, RP11-534P19.1, GARIN3, RP11-170L3.7, ANKRD66, IFNA16, RFPL3,
RP11-626K17.5, IFNL3, LIPT1P1, OR5T3, RP11-88L20.1, FAM47A, AC005255.6, FAM24A, AC018880.1, UBTFL1, CLUHP11, USP17L27, USP17L28, USP17L29, USP17L30, MTND3P13, FATE1, MTND4P27, PRAMEF34P, SPATA31A6, GLUD1P9, AC092638.1, MTND1P28, C1QL1P1, MTND5P35,
SPO11, RP11-434H6.2, UGT2B29P, AC093063.2, HIRAP1, AP000403.3, RP11-768G3.1, RP11-468N14.5, NDUFS5P4, PIGPP4, FAM166AP6, AC136352.1, THEMIS3P, FTHL17, OR51L1, SAGE3P, DNAJB8, OR5M3, RP11-182E14.1, RP11-282M24.1, OR14C36, LONRF2P2, RP11-179G8.1, APCS, OR7G2,
OR6C75, OR4F7P, OR5BB1P, OR8A2P, OR2T6, RP11-334E6.4, LYZL2, MED15P8, FMO10P, MTND4P5, GFRA4, RP11-589N15.1, NCR2, RPL32P35, SLC22A12, LCN8, FMR1NB, RP11-399F4.1, PRR35, RP11-50I19.1, SPATA31D3, NXF2B, HORMAD2, BNIP3P41, OR2AP1,
OR5AC4P, P2RY10BP, TRPV5, TRIM60P13, OR1I1, RP11-358N4.6, POM121L3P, PRAMEF22, ABCD1P2, RP11-746P2.6, PASD1, SLC34A1, SLC20A1P3, KLK15, KRT125P, PAWRP1, RP11-104H15.12, GPR42, RP4-591B8.3, RNF152P1, IRF5P1, GOLGA8EP, RP11-366M4.19, SPATA31D4, GAS2L1P1,
OR11H2, NPAP1P6, MTND2P18, SIGLEC12, FABP3P2, RP11-402P6.2, RP11-126O22.9, CCR2, POTEA, GTF2F2P2, EI24P3, PPP1R2C, TRAV3, RP11-342M1.6, SLC10A2, RP11-16P20.2, HSD3BP2, LYPLA1P1, RP11-59D5__B.3, AC090954.5, OR52N3P, RPSAP68, ADAM2, OR6B3, RP11-104C4.2,
AKAP4, LA16C-60G3.6, IL17A, NPAP1P4, PPIAP17, RP11-692E14.1, MAGEB1, VN2R1P, RP11-548K12.5, SPATA31F2P, KRT18P50, TCP11X2, MGAM2, RP11-815J4.5, FABP9, ACTL9, OTP, TMEM82, KRTAP10-7, VN2R3P, GRAMD4P2, STRCP1, PPP1R26P3, ZNF541, OR6C3,
OR51I2, AGR3, RP3-477O4.5, TSPO2, CTAGE16P, RP11-457I16.4, SPZ1, TLK1P1, TMPRSS11GP, RP11-339F13.2, CROCCP1, GUCY2F, PRAMEF15, BRS3, ELOA3DP, CRP, TRIM60P15, RP11-41L14.1, LILRA1, RP11-314A15.3, SPRR2B, BPIFA4P, ITIH6, OR4K15, POM121L1P,
CICP5, CTD-2014B16.1, RARRES2P1, RP3-431A14.4, OR2AG1, CICP13, SUPT20HL2, KRTAP9-12P, LGALS9B, PARVG, RP11-216N14.5, KNCN, FOXD4L6, AVPR2, TMEM174, C11orf40, RP11-344N17.9, RP11-131O15.2, AC018892.9, CATSPER4, DUX4L34, BX842568.2, LACTBL1, PDHA2, RPSAP34,
MIOXP1, RAB28P2, VWC2L, KYNUP2, MTCYBP21, BPIFB6, RP11-746P2.3, RP11-64C12.7, CD164L2, AC013444.1, CTD-2501O3.2, HK3, CTD-2649C14.1, RP11-486O13.5, CST9, ENPP7P11, RP11-433P17.1, IL17REL, OR5BK1P, UMOD, DUX4L18, APOA5, OR5B19P, CRISP1, ENTR1P1,
ZSWIM5P3, RP11-10G15.4, ACY3, CTD-3073N11.7, KRTAP8-3P, DUX4L28, ZNF804B, RP11-275N1.3, RP11-529A4.15, RP11-338N12.1, GRK1, HSFY1P1, RP11-93B21.1, OR5BM1P, DEFB132, WBP1LP11, IGKV2OR22-3, TLR12P, IGHV3OR16-7, RP11-684B2.5, MTND1P24, CYP2C19, OR52N4, TRIM49B, ZNF114P1,
RP4-552O12.1, SBF1P1, LPA, TRBV17, OR4C15, RP11-480D4.4, OR13F1, VN1R28P, CPXCR1, OR4L1, MOB1AP2, NLRP2B, RP11-30H9.1, RP11-192B18.1, GCNT1P1, RP4-620E11.5, DUX4L33, RP11-326A19.2, SIGLEC21P, RP11-747I9.1, DSPP, RP11-790I12.6, CTD-2613O8.1, OR51G2, TRIM53AP
